Organism: Homo sapiens
Source: Enrichr library Orphanet Augmented 2021
Set type: genes associated with a disease
Resource: http://www.orphadata.org/

Genes (101):
HOOK3 YLPM1 WNK1 UTRN PEAK1 ATG2B BPTF ANKRD36 BOD1L1 AKAP9 HERC1 USP34 HUWE1 DMXL1 BDP1 CDK13 FER CPLANE1 APC GOLGB1 FRYL MON2 PRRC2C BIRC6 HACE1
TULP4 AGO3 STARD9 VPS13D PHF3 UBR3 RPAP2 MYO9A INTU HECTD4 TP53BP1 ZNF638 TAF1 KIDINS220 UBR1 KMT2C AKAP11 USP24 SZT2 DYNC1H1 TRIP12 CEP350 REV3L ALMS1 MGA
RALGAPA1 GIGYF2 TAOK1 SETX CHD9 PCM1 SECISBP2L TNRC6B ZNF292 ANKRD17 UBN2 BLTP1 SMG1 CLASP2 HECTD1 CHD6 PIKFYVE RUFY3 UBR4 CHD2 NR2C2 BAZ2B AAK1 KMT2A TTBK2
SETD2 MTR NKTR VPS13C MYCBP2 GPATCH2L AFF4 AP000769 ASH1L MACF1 SPTAN1 BRWD1 VPS13B RANBP2 EPG5 NBAS SHPRH TNRC6A NIPBL UBR5 ERC1 MDN1 HERC2 SPTBN1 CLASP1
DOP1A

Gene list: Posterior-predominant lissencephaly-broad flat pons and medulla-midline crossing defects syndrome ORPHA:572013
